GO term: carbohydrate kinase activity
Species: Aspergillus nidulans FGSC A4
Database: Gene Ontology annotations
Description: Catalysis of the transfer of a phosphate group, usually from ATP, to a carbohydrate substrate molecule.
Identifier: GO:0019200
Parent terms: is a kinase activity
Child terms with annotated genes: galactokinase activity (1); hexokinase activity (4); ketohexokinase activity (1); ribokinase activity (1); D-xylulokinase activity (1); phosphofructokinase activity (4); D-ribulokinase activity (2); N-acetylglucosamine kinase activity (1)
Aspect: molecular function
Evidence codes: IEA electronic annotation

Genes annotated directly (2):
- ANIA_02180 (protein xprF): enables, IEA
- ANIA_04255 (hexokinase hxkC): enables, IEA

Further genes annotated to more specific terms (13):
- ANIA_04957 (galactokinase galE)
- ANIA_10824 (bifunctional fructose-2,6-bisphosphate 2-phosphatase/6-phosphofructo-2-kinase)
- ANIA_06985 (FGGY-family carbohydrate kinase)
- ANIA_01568 (FGGY-family carbohydrate kinase)
- ANIA_03223 (6-phosphofructo-1-kinase)
- ANIA_10844 (bifunctional nucleoside/nucleotide kinase/histidine phosphatase family protein)
- hxkA
- ANIA_05144 (protein pfkZ)
- ANIA_07995 (ribokinase)
- xkiA
- ANIA_11050 (uncharacterized protein)
- ANIA_10054 (ketohexokinase)
- ANIA_02638 (hexokinase hxkB)
